Disease: oral submucous fibrosis
Species: Xenopus tropicalis
Database: Alliance of Genome Resources disease annotations
Description: A mouth disease that is characterized by juxta-epithelial inflammatory reaction and progressive fibrosis of the submucosal tissues.
Identifier: DOID:5773
Synonyms: Oral cavity Submucous Fibrosis; oral submucosal fibrosis; oral submucosal fibrosis, including of tongue; Oral Submucous Fibroses
Parent terms: is a mouth disease
Evidence codes: IEA electronic annotation

Associated genes (9):
- cyp3a4.2 (cytochrome P450 family 3 subfamily A member 4, gene 2): marker via orthology, IEA based on CYP3A5 (Hsa)
- gstm1 (glutathione S-transferase mu 1): implicated via orthology, IEA based on GSTM1 (Hsa)
- tgfb1 (transforming growth factor beta 1): marker via orthology, IEA based on TGFB1 (Hsa)
- cyp3a5 (cytochrome P450 family 3 subfamily A member 5): marker via orthology, IEA based on CYP3A5 (Hsa)
- cyp3a4 (cytochrome P450 family 3 subfamily A member 4, gene 1): marker via orthology, IEA based on CYP3A5 (Hsa)
- LOC100487054 (cytochrome P450 3A29): marker via orthology, IEA based on CYP3A5 (Hsa)
- gstt1 (glutathione S-transferase theta 1): implicated via orthology, IEA based on GSTT1 (Hsa)
- tp53 (tumor protein p53): marker via orthology, IEA based on TP53 (Hsa)
- LOC100487846 (cytochrome P450 3A8): marker via orthology, IEA based on CYP3A5 (Hsa)
